regulation of secondary heart field cardioblast proliferation (GO:0003266)
Homo sapiens, miEAA, GO Annotations indirect mature

microRNAs (22):
hsa-miR-6777-5p, hsa-miR-139-3p, hsa-miR-6870-5p, hsa-miR-6515-5p, hsa-miR-6081, hsa-miR-3175, hsa-miR-1249-5p, hsa-miR-6797-5p, hsa-miR-4468, hsa-miR-7111-5p, hsa-miR-6889-5p, hsa-miR-4723-5p, hsa-miR-5698, hsa-miR-25-3p, hsa-miR-1343-5p, hsa-miR-6794-5p, hsa-miR-7850-5p, hsa-miR-1-3p, hsa-miR-939-5p, hsa-miR-4443, hsa-miR-4716-3p, hsa-miR-483-5p
